Gene set: MP_ABNORMAL_OLFACTORY_CORTEX_MORPHOLOGY
Species: Mus musculus
Database: MSigDB 2026.2.Mm, Mammalian Phenotype Ontology
Description: any structural anomaly of cortex area which receives its major afferents from the olfactory bulb, and is primarily responsible for the identification of odors
Exact source: MP:0005267

Members (19):
- Agtr2 (angiotensin II receptor, type 2)
- Atp1a2 (ATPase, Na+/K+ transporting, alpha 2 polypeptide)
- Crtac1 (cartilage acidic protein 1)
- Gli3 (GLI-Kruppel family member GLI3)
- Gm2a (GM2 ganglioside activator protein)
- Map3k12 (mitogen-activated protein kinase kinase kinase 12)
- Mvp (major vault protein)
- Nr2e1 (nuclear receptor subfamily 2, group E, member 1)
- Pou3f1 (POU domain, class 3, transcription factor 1)
- Reln (reelin)
- Robo1 (roundabout guidance receptor 1)
- Robo2 (roundabout guidance receptor 2)
- Sema7a (sema domain, immunoglobulin domain (Ig), and GPI membrane anchor, (semaphorin) 7A)
- Sox1 (SRY (sex determining region Y)-box 1)
- Tbr1 (T-box brain transcription factor 1)
- Tbx6 (T-box 6)
- Tlcd3b (TLC domain containing 3B)
- Zfp503 (zinc finger protein 503)
- Zg16 (zymogen granule protein 16)
